Gigantocellular reticular nucleus
Mus musculus, Enrichr library Allen Brain Atlas

Set type: genes expressed above or below the brain average in a brain structure
Resource: http://www.brain-map.org/

Up-regulated or higher (301):
Abcc2, Abhd10, Acaca, Acp6, Adamts10, Adamtsl1, Adamtsl2, Agpat3, Aicda, Aif1, Aldh1a3, Alx1, Ankrd28, Ankrd35, Ankrd55, Ano2, Apcs, Ar, Armc10, Armcx5, Artn, Asb2, Atp1b4, Atp9b, Aurkb,
Awat1, Baz2b, Bend3, Bivm, Bpifa3, Btd, C10ORF2, C12ORF65, C16ORF13, C16ORF58, C16ORF78, C8ORF74, Cabyr, Casp8ap2, Cast, Ccdc34, Ccdc61, Cd300lg, Cd80, Cdca4, Cdkn2b, Cimap1a, Ckap2l, Clcn5, Clec11a,
Clybl, Cndp1, Cnmd, Colec11, Cops9, Crh, Cstb, Cyth2, Dcdc5, Dctd, Ddt, Ddx11, Derl3, Dmrta1, Dnajb7, Dnajc5b, Dnase1, Dpysl4, Dsc2, Dtd1, E2f2, Edaradd, Edem1, Edil3, Egf,
Eif3f, Eif5, Elf4, Emd, Emilin3, Engase, Enkur, Eps8l1, Ermp1, ERVFRD-1, Esyt1, Etv3, Exog, Fam170a, Fam170b, Fam174a, Fan1, Fbxo17, Fbxw8, Fcf1, Fgf15, Fgfr4, Fggy, Folr2, Frrs1,
Frs3, Fut4, Gab1, Gabra6, Galnt12, Galntl5, Gbx2, Gdf15, Gemin5, Gfi1b, Ggct, Gpr37, Gpr75, Gramd2b, Grb7, Greb1l, Grem2, Grin3b, Gtf3a, H1f8, H3c8, Hars2, Hcrtr1, Hcrtr2, Hlx,
Hmgb4, Hmx1, Hoxb13, Hoxd10, Hpx, Ifngr1, Iho1, Il12rb1, Ing1, Irgm1, Jkamp, Kat5, Kcnj8, Kcp, KIAA1324L, Kiss1, Klf1, Klhl15, Klhl25, Klhl8, Krt35, Lcn9, Ldlr, Lhx5, Lrp2bp,
Lrrc27, Lrrc34, Lrriq4, Ly6g6d, Ly86, M6pr, Mast4, Mc3r, Med8, Mindy1, Mmaa, Mrpl19, Msgn1, Msh6, Msto1, Mtap, Mthfsd, Myh7, Ndst2, Ndufaf2, Nek3, Nfe2l2, Nodal, Myc, Nol7,
Nr2f6, Nrg3, Nsun6, Nt5c, Ofd1, Olig3, Or10c1, Or10j5, Or13a1, Or2t6, Otx1, P2ry14, Palb2, Pam16, Parn, Parp16, Parvb, Patl2, Pcdhga2, Pcnx3, Pdcl3, Pdlim2, Phf20, Pla2g6, Plac8,
Plcd4, Plxna3, Pnpo, Polr2b, Pon3, Pop7, Popdc2, Pou4f3, Ppip5k2, Prkaa1, Prodh2, Psma8, Ptpn18, Ptprt, Pycr2, Qprt, Rasgrp3, Rbbp5, Rem1, Rhag, Rnf151, Rpusd4, Rtkn, Runx1, S1pr3,
Sack1e, Scarb1, Scn9a, Scnn1g, Selenov, Septin1, Sfn, Sgpp1, SIGLEC8, Slc10a5, Slc22a15, Slc35b2, Slc39a9, Slc4a8, SLCO6A1, Sncg, Snrpd2, Sox9, Spaca7, Spint4, Spmap2, Spn, Spryd4, Srprb, St8sia4,
Syce2, Sycp3, Taf13, Taf5, TAS2R4, Tbata, Tbx15, Tbx21, Tcfl5, Tex28, Tgif1, Thada, Thtpa, Thumpd2, Tigd4, Tjp3, Tmc4, Tmco1, Tmem169, Tmem192, Tmem54, Tmf1, Tmprss7, Tnni3k, Tnnt2,
Traf3, Traf5, Trpv1, Tshb, Tshr, Tshz2, Tssc4, Ttc34, Tubb1, Ubqln3, Unc93a, Vrtn, Vsx2, Wdr81, Wnt2b, Wnt4, Xcl1, Xpnpep2, Zfp3, Zfp341, Zfp786, Zfx, ZNF251, ZNF408, Znrd2,
Zp2

Down-regulated or lower (300):
Abhd13, Acot2, Acss1, Agbl5, Agpat1, Alas1, Alas2, Alkbh7, Amotl2, Angel1, Ankrd7, Araf, Arg2, Arhgap4, Arhgdib, Arl13b, Armc1, Armc5, Asrgl1, Atf7ip, Aup1, B3gat2, Baz1b, Bcap29, Bcl9,
Bhmt, Blnk, C11ORF30, C11ORF54, C11ORF65, C11ORF68, C11ORF88, C19ORF70, C1qa, C1qc, C2ORF80, C9ORF152, C9ORF78, Cabp5, Cbfa2t3, Ccdc60, Ccnl2, Cd38, Cd3d, Cdc40, Cdk5r2, Cdx1, Celf2, Celf3, Cenpe,
Chd3, Chrng, Cilk1, Col1a1, Copb1, Cpt1b, Creb3l4, Cryzl1, Csf1r, Cspg4, Ctps2, Ctsh, Ctxn1, Dcaf12, Dcaf12l2, Dclk1, Dclre1a, Dctn5, Dgkg, Dlgap5, Dlk2, Dlx6, Dnaaf4, Dnai4, Dtx4,
DYNLT1, Ednrb, Egfr, Egr1, Eif4ebp1, Elk4, Ell, Elmo2, Emilin1, Eng, Epyc, Erlin2, Errfi1, Esco1, Etv4, Exosc10, FAHD2B, Fam107a, Fam133b, Fam161b, Fam20a, Fam32a, Fam81a, Fbxo4, Fcmr,
Fgfbp1, Fmod, Fubp1, FUT10, Fzd3, Gapvd1, Gata5, Gdf6, Gga1, Galt, Gja1, Gkn1, Glod4, Gnb1l, Gnb4, Gpr146, Gpr151, Grik2, Grin2b, Gtf2a1, Gtf2a1l, Hacl1, Hey2, Hmg20a, Hmgn1,
Htra3, Hvcn1, Icam5, Icos, Iffo2, Ifitm3, Igfbp4, Il1rap, Itm2c, Jph2, Kcnip3, Kcnj9, Kcnk16, Kctd11, Kctd13, Kdm3a, KIAA1324, Ky, Laptm5, Lcn8, Leng8, Lhpp, Lonrf3, Lrrc2, Ltbp4,
Lyl1, Lyrm2, Macroh2a1, Med25, Med6, Mettl25b, Mgst1, Mif4gd, Mis12, Mmrn1, Mpp3, Mprip, Mpv17l2, Mrc1, Mrps17, Msr1, Mynn, Myo3a, Myom1, Myt1l, Naa35, Narf, Ndufb11, Necap2, Nedd4l,
Neil3, Ngef, Nhlh2, Nme6, Nnat, Nr1i2, Nr4a3, Nup50, Nupr1, Nyx, Olah, Olfml3, Oxgr1, P3h3, Parp2, Parp8, Pcdhga10, Pcdhga12, Pcdhga8, Pcdhgb5, Pcdhgb6, Pdx1, Pdzd4, Pgls, Pigl,
Pik3r6, Pitx2, Pla2g2f, Pla2g3, Plagl1, Plcl2, Plec, Plekhb1, Pogk, Polr2d, Polr3f, Pomgnt1, Pou1f1, Prkg1, Prnd, Psmb8, Psmc3ip, Ptk2, Ptpn13, Ptprz1, Rab17, Rai14, Rbm8a, Rdh16, Rfx4,
Rgs13, Rims3, Rnase13, Rnf141, Rorb, Rrs1, Rsph14, Rsph4a, SAA2-SAA4, Scly, Scn5a, Sdc3, Sema3f, Septin12, Serpinb11, Sfxn1, Shisa7, Sike1, Sirt6, Six2, Six3, Slc10a2, Slc16a11, Slc1a3, Slc3a1,
Slc7a11, Smarca1, Snrnp70, Sobp, Spag16, Spon1, St8sia2, Stk16, Stx3, Sugp2, Sys1, Tacc3, Tbc1d10a, Tent5b, Tesk2, Tia1, Timm17b, Tmbim6, Tmc8, Tmem174, Tmie, Top2b, Tram1, Trank1, Trappc9,
Tril, Trim40, Trps1, Tspan15, Ttyh1, Twsg1, Uaca, Ugt1a1, Unc13b, Usp26, Usp27x, Usp30, Utp23, Vopp1, Vwa3b, Wdr83, Whr1, Wipi1, Zfp629, Zgpat, Zkscan14, Zmynd11, ZNF416, ZNF7, ZNF777
